microRNA set: negative regulation of granulocyte differentiation (GO:0030853)
Species: Homo sapiens
Database: miEAA, GO Annotations indirect mature

microRNAs (61):
hsa-miR-450a-1-3p hsa-miR-6893-5p hsa-miR-6788-5p hsa-miR-6778-5p hsa-miR-887-5p hsa-miR-605-3p hsa-miR-218-5p hsa-miR-3689c hsa-miR-3714 hsa-miR-4756-5p hsa-miR-6513-5p hsa-miR-214-5p hsa-miR-149-3p hsa-miR-6129 hsa-miR-138-5p hsa-miR-4739 hsa-miR-6127 hsa-miR-1321 hsa-miR-27a-3p hsa-miR-6783-5p hsa-miR-1273h-5p hsa-miR-6133 hsa-miR-5196-5p hsa-miR-363-5p hsa-miR-383-3p
hsa-miR-6780b-5p hsa-miR-3689a-3p hsa-miR-7106-5p hsa-miR-1249-5p hsa-miR-766-3p hsa-miR-4725-3p hsa-miR-6779-5p hsa-miR-3689b-3p hsa-miR-4510 hsa-miR-125a-5p hsa-miR-519e-5p hsa-miR-1233-5p hsa-miR-6514-3p hsa-miR-6883-5p hsa-miR-3165 hsa-miR-6811-3p hsa-miR-3913-5p hsa-miR-6785-5p hsa-miR-515-5p hsa-miR-615-3p hsa-miR-940 hsa-miR-3122 hsa-miR-6808-5p hsa-miR-6745 hsa-miR-4728-5p
hsa-miR-6780a-5p hsa-miR-6130 hsa-miR-30c-2-3p hsa-miR-4747-5p hsa-miR-3925-3p hsa-miR-30c-1-3p hsa-miR-6797-5p hsa-miR-30b-3p hsa-miR-6799-5p hsa-miR-4271 hsa-miR-194-3p
